# PMC7419499-41598 2020 70527 MOESM4 ESM.xlsx-Down In Lori-Bakhtiari-Supplementary File S4 List Of Differentially Expressed Genes Across Lori-Bakhtiari And Zel Sheep Breeds

Organism: Homo sapiens
Source: Enrichr library Rummagene signatures
Set type: gene sets mined from supplementary tables of open-access papers
Resource: https://rummagene.com/

Labelled down (183):
CYP1B1, IVD, COL1A1, EPHB4, OSBPL11, SORL1, TTC38, TEX2, GNS, S100A8, GOT2, ABHD15, ARHGEF15, RNF213, TMEM135, KDR, MTOR, MMP2, NIPSNAP1, EHHADH, EFS, ALDH18A1, S100A9, KLHL11, PDHX,
COQ9, SEC23A, SLC2A4, DCBLD1, COL6A3, PLA2R1, MRC2, RRS1, ATP6V1A, KERA, CDON, HEATR5B, CIDEA, PDPK2P, PEPD, CSDC2, TRIB3, LNPEP, BLTP2, ADAM12, CCDC9B, C1QTNF6, SIN3B, CPT2, GASK1B,
FBN1, COL5A1, ALDH1A2, GLUD1, ZC3HAV1, KLB, OLFML1, PPARD, FRZB, LCN2, ADAMTS7, GSE1, GBE1, TGFBR2, DHCR24, CRAT, MAN2A2, AP1B1, PNPLA3, SLC24A3, ACO1, CLPTM1, NYNRIN, CRYM, PM20D1,
TGM2, INSIG1, SLC16A3, ADAMTS12, TOB1, VAV3, PRMT6, MLEC, TMEM229B, LUM, SERPINF1, SFRP2, POSTN, MBNL3, PPCS, CPXM1, DPH7, UQCRC2, SLC30A9, DLD, IRF8, MMP15, TBX3, MMUT, MIEF1,
COL27A1, BAHCC1, PPP2R5A, MCCC2, ALDH6A1, HEG1, SH2D4B, CREB3L1, AK4, TANC1, TUBGCP3, GLUD2, ELK4, TBX15, TMEM259, CNTNAP1, LGALS12, PJA1, MSN, CORO2B, FUNDC2, PPM1K, GLO1, CBR4, DBT,
SHMT1, NDUFS1, CPEB4, TRANK1, RAB8A, MCEE, HERC2, GPR63, POLR2D, AK4P3, COL15A1, AKAP11, NPNT, USP19, SRD5A3, DPYD, ADAMTS16, CLPB, ENPEP, BAZ2A, COPA, NTNG1, LRATD1, KCNK3, PRICKLE2,
SLC5A6, TOB2, CNDP2, TMEM182, TP53INP1, TMEM132E, ACLY, ARHGAP31, HSPB8, TPST2, RNF123, BMP1, PDIA4, PRDX3, PPT1, PDPK1, CD93, ACSS1, POLDIP3, QPCTL, ZFYVE26, AIFM1, LDLR, EFR3B, PEAR1,
LPIN1, ARSB, MLLT6, COL5A2, SLC25A13, ENTPD1, NSUN4, KLHL31

Study: PMC7419499
